Organism: Homo sapiens
Source: Enrichr library Rummagene kinases
Set type: gene sets mined from supplementary tables of open-access papers
Resource: https://rummagene.com/

Genes (469):
FAM241A, IRF3, MDGA1, PPM1K, SLC35D2, ANTXR1, WDR27, HBA2, DOCK5, ZNF670, MED13L, SUSD6, YPEL2, FCGR2B, PSTPIP2, SSBP2, PRELID2, SLCO3A1, CHKA, TLR5, ANKS1A, TPM1, CEP350, ZNF716, ZC3H6,
FCGR2C, FKBP5, ZNF189, NPHP4, GLIS3, CALCRL, ERI3, ARRDC2, ABTB3, NLRP1, GREB1, RAI1, MRPL41, DOCK11, ZMYND11, FAM78A, ACVR2B, NUB1, MAP3K6, CPSF6, EPB41L5, PALD1, PSMG4, KDM4B, APH1B,
PPFIBP2, OGFRL1, NIPSNAP3A, GCLC, SNED1, LRRK1, CCNY, HBA1, AHNAK, PIP5K1B, CLEC4E, RTN4RL1, MEGF9, CSGALNACT1, ST6GAL1, ANO2, CNTRL, ANKRD46, KLF7, PPP2R2D, ELMO1, NPPA, WNT5B, ATP2B4, TSHR,
KLHL8, ARHGEF10L, VNN1, SERPINI2, ALDH2, SMARCA2, ABAT, AHDC1, SGMS1, DIP2B, EEF1A2, ZNF706, GRB10, NAALADL2, JAK1, TM6SF1, SYCP3, DCK, SOAT1, RYBP, ZNF595, GAREM1, GAB1, ARHGAP12, DAPK1,
WASHC2C, EBF4, SLC15A2, CAT, ACACB, NFATC1, MTURN, SMPX, INSR, MS4A4E, RUNX2, NMNAT3, CEACAM4, GPCPD1, PCYOX1L, TSGA10, PMS1, CASK, MS4A14, FAM185A, C5, PRKCH, GKAP1, TSC22D3, SRSF12,
CD99, FRAT1, CPD, PHYH, TBC1D15, JAZF1, PDLIM1, SLC35E4, IGF1R, ADCY9, P2RY13, PHLPP1, HS3ST3B1, ZMIZ1, PKP2, SKI, PSME4, STK38, HGF, TCF7L1, SP4, HTRA1, ZCCHC14, NCOA4, RHOBTB3,
THOC3, ZNF708, CPM, MLLT6, MAP1LC3B2, PRKAB1, YPEL5, WFS1, GPR132, THRA, RIN3, RPS6KA2, ZNF490, KIZ, KAT2B, NEK7, ISCA1, SORT1, NBEA, PPCDC, SPATC1, NREP, ELL2, PPARGC1B, ZNF263,
XYLT1, USP24, TDRD7, SMYD2, FMN1, PCID2, ZDHHC14, SPATA9, LTBP2, LIMD1, RNF6, PIAS2, CEACAM3, IL6ST, SNCAIP, ARL14EP, SHMT1, SRGAP2, DICER1, GARNL3, ALOX15B, PIWIL4, FHIT, TRPC1, ARRDC3,
LONRF1, ZNF846, PIK3IP1, ACOT11, PAPOLG, DEPTOR, CPQ, MAP1LC3B, COL9A2, SNRNP70, TESK2, PLCB1, GLCCI1, RABL2B, PRSS23, TPTEP2-CSNK1E, CCDC146, UST, CD53, PDGFB, SLC19A2, MS4A4A, LHFPL6, TMEM255B, CACNB4,
RABL2A, S100A1, HERC3, SLITRK4, FAM117B, ZNF117, HGSNAT, PCBP3, SRGAP1, CTBP2, XPR1, UBTD2, FBXO33, NMT2, CRISPLD2, GFOD1, FOXO1, NRIP1, SMAD3, MGST3, PARP4, NIPSNAP3B, RETREG1, UBALD2, FAM174B,
CSNK1E, SUPT3H, ZNF726, CREB3L2, WASHC2A, PDLIM3, ANXA4, STARD9, SMYD4, HECTD4, ZC3H12D, RALGPS2, SPATS2L, CELF2, EVA1C, PSMA1, LRRK2, AKAP13, IL15, GRK3, KRCC1, CTTNBP2, ZNF124, MBNL2, ARRDC5,
ACTC1, RBM48, LMOD2, INPP5A, TMEM64, ZNF732, AAMDC, CEBPD, GCNT1, AUH, ADGRG6, PARVA, FOXN3, PDE3B, AGAP1, NOTCH2, PLEKHA1, PECAM1, GOLIM4, RPH3AL, SOD1, JADE2, TMC7, DES, SARAF,
HBP1, PARP10, FBXO32, ENGASE, SIRT5, ROCK1, LDLRAD4, IGSF21, SFXN5, RAB11FIP3, P2RY12, CHPT1, NHSL1, ULK1, ZNF718, ADAMTS10, ZMAT1, PDE4D, IKZF2, NCK2, GNAQ, ENSA, TUT7, FAM111A, DIP2C,
SLC35E3, RNF146, LEPROTL1, NCKIPSD, ANKRA2, SLC22A23, PICALM, PROCA1, ATF6, INTS10, SESN1, CSF1R, CKB, PYROXD2, RGP1, TARS3, SAP25, CEP126, ATOSA, HP1BP3, CSRP3, TRIM7, PATZ1, HOXB3, TXNIP,
ZFP14, RSRP1, WLS, CHID1, TCAP, KCTD3, BNIP3L, TRMT1L, PRIMPOL, N4BP2L1, COX19, FAM216A, DLGAP2, ACSS3, CERS6, ETFB, KAT6A, NUDT16, ANKAR, MACROD1, HNRNPUL1, PRUNE2, MAN1A1, KLF9, DAAM1,
ROBO4, CTPS2, CALCR, BCAS3, MAN2A1, PELI2, SIRT1, WDR41, SMAP2, ITM2B, ITPK1, DPEP2, MRC1, GNB5, GNAS, EFCAB3, NCOA3, WNT2B, CFAP70, TCP11L2, FYN, CCND3, ARID1B, FGD2, PDK4,
CNRIP1, PRKCE, STK24, COL14A1, DTX2, TBXAS1, ZBTB16, DTNA, BACH2, UBL3, KLHL24, NT5DC1, PIEZO1, MXD4, NOC3L, SNX25, PDGFC, IMMP2L, ZNF90, JMY, RCSD1, FAR2, PARP16, RASAL2, ZNF728,
MYL2, MSRB2, CTDSPL, ZNF136, TFCP2L1, TAF4B, KCNMB1, PRKAR2B, DUSP18, HCLS1, UTRN, MB, ABLIM2, ACYP2, PER1, GALNT2, MYOZ2, SMIM3, ADAM17, FCGR2A, MXI1, RERE, TRAF5, CCDC122, CA8,
TPK1, PTPRM, ING5, LEPR, THRB, ISG20, WASF2, PCTP, KATNAL2, CNNM2, ASCC1, CEP120, IQCJ-SCHIP1, CCDC60, ZFAND5, RANBP17, BROX, SNX10, CRTC1

Set: PMC9528698-NIHMS1835045-supplement-Supp Table 40.xlsx-TTN control-Gene TTN
Study: PMC9528698
